Organism: Homo sapiens
Source: Harmonizome dataset GeneSigDB Published Gene Signatures
Set type: PubMedID
Association: gene-PubMedID associations by PubMedID of publication reporting gene signature
Measurement: association by data aggregation

Genes (214):
ABLIM1, ADRB2, AKT1, ALB, ANLN, ANXA2, AP1S2, APBB2, ARAP2, ARC, ARHGAP15, ARHGEF39, ASPM, ATP1B1, ATP5PD, ATRX, AZIN1, BCL6, BIRC5, BLNK, BRCA1, BUB1, CA1, CAMK1D, CAMSAP2,
CAPZA2, CCL3, CCL4, CCNB1, CCNB2, CCNF, CD164, CD34, CD48, CD52, CD53, CD69, CDC20, CDC25B, CDCA2, CDCA3, CDCA5, CDCA8, CDK1, CDKN2C, CENPE, CENPH, CENPL, CENPN, CEP55,
CHDH, CIP2A, CKAP2L, CKAP4, CLEC10A, CLEC4E, CLSPN, CNN3, CRIP1, CST7, CXCL13, DBF4, DDX4, DHRS3, DNAJA1, DTX4, ECT2, EIF4G2, ELOVL1, EMB, EMP1, ENDOD1, ETF1, EVI2A, EXOSC9,
FBP1, FBXO22, FBXO5, FIGNL1, FLVCR1, FMO1, FNBP4, FOXM1, GABPB1, GEM, GTF3C6, GTPBP10, HAAO, HIKESHI, HJURP, HLA-DOB, HMMR, HMX1, HNRNPA3, HNRNPU, HPSE, IFI27L1, IL10RA, IL10RB, IL17RA,
IL1R1, INCENP, IRX3, ITGAV, ITGB5, IVNS1ABP, JPT1, KBTBD7, KCNC4, KIF22, KIF23, KIF4A, KIFC1, KNSTRN, LCK, LGALS1, LIMK2, LIMS1, LPAR1, LTC4S, LZIC, MACROH2A1, MAD2L1, MAP4K4, MAPK14,
MELK, MGAT1, MINDY3, MKI67, MME, MPC2, MRPL24, MSRB3, MTHFD2, MYO5A, NCAPD2, NCAPH2, NDC80, NEIL3, NEK2, NFATC1, NOTCH1, NPM1, NSD2, NSG2, NT5DC2, NUCKS1, NUDT4, NUF2, NUSAP1,
ODC1, PAN3, PAPOLA, PARK7, PBK, PCLAF, PKIB, PLAC8, POLE2, PRC1, PRKCZ, PWWP2A, RACGAP1, RAD51, RAD54B, RASGRP2, RBMX, RESP18, RGS2, RMDN3, RSL1D1, RUMY1, SATB1, SCN1B, SERPINB1,
SGO1, SGSM1, SHCBP1, SLC29A1, SLC35A5, SLC43A3, SMC2, SMC4, SNTB2, SNX29, SPAG5, SPC24, SPC25, SSBP2, ST13, STAG1, STAG3, STAT6, STEAP1, STK17B, SUPT20H, SYNJ2, TADA2A, TBC1D5, TEX9,
TFCP2L1, TIMELESS, TOP2A, TRIM59, TROAP, TSPAN13, TTK, TUBB, UBE2C, VLDLR, WDR1, WIPF2, ZNF445, ZNF503

Gene list: 16151515-TableS1
Study: PMID:16151515
Link: http://genesigdb.org/genesigdb/signaturedetail.jsp?signatureId=16151515-TableS1
